sugar transmembrane transporter activity
Homo sapiens, Harmonizome dataset GO Molecular Function Annotations 2015

Catalysis of the transfer of a sugar from one side of the membrane to the other. A sugar is any member of a class of sweet, water-soluble, crystallizable carbohydrates, which are the monosaccharides and smaller oligosaccharides. (Gene Ontology, GO_0051119)

Link: http://amigo.geneontology.org/amigo/term/GO:0051119
Set type: molecular function

Genes (22):
- SLC23A2 (solute carrier family 23 member 2)
- SLC35A2 (solute carrier family 35 member A2)
- SLC35A4 (solute carrier family 35 member A4)
- PPBP (pro-platelet basic protein)
- SLC2A1 (solute carrier family 2 member 1)
- SLC2A10 (solute carrier family 2 member 10)
- M6PR (mannose-6-phosphate receptor, cation dependent)
- SLC35A1 (solute carrier family 35 member A1)
- SLC5A2 (solute carrier family 5 member 2)
- SLC35A3 (solute carrier family 35 member A3)
- SLC35A5 (solute carrier family 35 member A5)
- SLC2A5 (solute carrier family 2 member 5)
- SLC2A6 (solute carrier family 2 member 6)
- SLC2A8 (solute carrier family 2 member 8)
- SLC2A4 (solute carrier family 2 member 4)
- SLC2A3 (solute carrier family 2 member 3)
- SLC23A1 (solute carrier family 23 member 1)
- SLC2A9 (solute carrier family 2 member 9)
- SLC2A14 (solute carrier family 2 member 14)
- SLC17A5 (solute carrier family 17 member 5)
- SLC2A2 (solute carrier family 2 member 2)
- SLC5A1 (solute carrier family 5 member 1)
